yes1
Homo sapiens, Harmonizome dataset GeneRIF Biological Term Annotations

YES proto-oncogene 1, Src family tyrosine kinase. This gene is the cellular homolog of the Yamaguchi sarcoma virus oncogene. The encoded protein has tyrosine kinase activity and belongs to the src family of proteins. This gene lies in close proximity to thymidylate synthase gene on chromosome 18, and a corresponding pseudogene has been found on chromosome 22. [provided by RefSeq, Jul 2008] (NCBI Entrez Gene Database, 7525)

Set type: biological term
Association: gene-biological term associations from literature-supported statements describing functions of genes
Measurement: association by literature curation

Genes (11):
- YAP1 (Yes1 associated transcriptional regulator)
- TNK2 (tyrosine kinase non receptor 2)
- RNASE1 (ribonuclease A family member 1, pancreatic)
- OPCML (opioid binding protein/cell adhesion molecule like)
- NTRK3 (neurotrophic receptor tyrosine kinase 3)
- IFIH1 (interferon induced with helicase C domain 1)
- LYN (LYN proto-oncogene, Src family tyrosine kinase)
- IKZF1 (IKAROS family zinc finger 1)
- YES1 (YES proto-oncogene 1, Src family tyrosine kinase)
- BRAF (B-Raf proto-oncogene, serine/threonine kinase)
- KRAS (KRas proto-oncogene, GTPase)
